# ZNF446 (zinc finger protein 446)

Organism: Homo sapiens
Source: ChEA3 tissue library, retina
Content: genes co-expressed with the factor in samples of this tissue

Co-expressed genes (300):
TAB1, KLHL22, COQ8B, PTOV1, CTC-435M10.3, DGCR6L, RUSF1, ASMTL, YIPF3, SGSM3, NEURL2, TRMT2A, TSC2, CDPF1, RHBDD3, PGAP3, TSEN34, GTF2F1, CSNK1E, MED24, MPND, UBXN6, RBM10, LRRC75B, ALG12,
RNF40, BCR, FUZ, SARS2, PPP6R2, PEX11G, GORASP1, TMEM147, ACOT8, MPDU1, WDR83OS, SAP30BP, SPPL2B, ERCC1, LMF1, SREBF1, TMEM191B, ERGIC3, SLC19A1, ATP13A1, DGCR2, ARAF, RPL18, DEF8, CYB5D2,
DDX49, XAB2, DNAL4, USF2, BAIAP2L2, RNF167, AC012314.1, AC012314.2, AC012314.3, AC012314.4, AC012314.5, AC012314.6, PGLS, HACL2, GYS1, BABAM1, THAP7, CCDC106, NECTIN2, PCED1A, ZNF784, TRPC4AP, VPS16, CCDC97, PCSK4,
PDK2, PPP2R1A, AKT2, PRMT7, FAM234A, AP2M1, ISOC2, BAIAP2, ANAPC2, TMEM205, FBXW9, INO80B-WBP1, HEXIM2, TRAPPC6A, VPS18, AAR2, NUCB1, COPE, CDIPT, TMEM219, GRAMD1A, TCF25, SPATA20, FKBP8, SIRT2,
CCDC22, FAAP100, MAGED1, SSR4, SLC7A4, CIC, SGSM2, PTPA, RTCB, PRKCSH, HIGD2A, THRA, NANOS3, FAM171A2, ACP2, MYG1, ERF, TSC22D4, PIGU, SAMM50, ATP5F1E, NAGLU, PSKH1, GPAA1, PIGS,
GAMT, TOM1, DHRSX, SHBG, PPIL2, POLL, TMEM101, NPEPL1, ABCD1, NDUFA13, CD276, KAT14, URAHP, WDR24, MEGF8, FIS1, NAGA, BSG, TUBGCP6, APH1A, PLCD1, IFT140, BRF1, HDDC3, TMEM129,
TRAPPC2L, THOP1, METRNL, PIP5K1C, NDUFB4, MED16, DNAJC4, B9D1, RXRB, NSMCE1, TPRN, TM7SF2, PFKL, PLA2G6, GSX2, TMEM184B, CERS1, COX8A, GPS1, TEX264, CHID1, TMEM191A, LIPE, ATRAID, SHISA5,
FAM32A, RFXANK, SMARCB1, PIK3R2, PLXNB1, MAGED2, CNPY3, DVL2, JMJD8, SFRP5, CYP27A1, SPNS1, SLC9A8, NDUFA1, LGALS3BP, BTBD2, RGS14, CTDSP1, PUF60, PAK4, SLC4A2, ZMYND15, RILP, SNTA1, SLC25A6,
MCRIP1, ZFPL1, DYRK1B, GPR143, INPP5K, EIF3G, POLDIP3, PLD3, CDKN1C, ZDHHC1, CABIN1, NPAS1, MMS19, FGD1, AC007325.2, UQCR10, NDUFB11, GDF1, UQCRFS1, P4HTM, PLXNB3, ATP5PO, NXN, TMEM256, USP20,
ECH1, URM1, UNC13D, SMIM26, SCRN2, COMT, AC007325.4, GSTP1, TXN2, SLC16A8, SNX17, WDR81, ALDH3B1, ESS2, LRCOL1, ASPG, RPS28, EOLA1, C16orf86, HDAC11, SF3B5, TMEM161A, SERF2, AC004754.3, TSPAN10,
DOK4, ARFGAP2, MRPS18A, GHDC, HLA-U, EIF3K, ZNF512B, L3MBTL2, COL9A3, SF3A2, SSNA1, MLLT1, SPHK2, TMEM255A, TMEM151A, AGBL5, AKR7A2, TBC1D10B, CACFD1, IGFALS, ZNF428, CBX3P7, SUGP1, RPS28P7, FCGRT,
GSTK1, TYR, PDZD11, LRRC41, OBSL1, NLRX1, EIF3D, PLPPR2, ALDH4A1, TUBA8, TMEM94, SLC45A2, CLEC18A, ZNF581, ITGB4, ATP5MC2, SULF1, ACY1, IDH2, ATP6AP1, WBP1, LZTR1, SYMPK, LRRN2, ABHD14B
